miR-154-5p (seed AGGUUAU)
Homo sapiens, TargetScanHuman 8.0

Members: hsa-miR-154-5p UAGGUUAUCCGUGUUGCCUUCG

Method: default predictions from seed matches in 3' UTRs; a lower score predicts stronger repression

Cumulative weighted context++ score -0.4 or lower (10):
CUL2 E2F5 HDHD2 JAM3 LY9 LZIC PEX5L RAD9B TADA1 WAC

Score from -0.4 to -0.2 (34):
AP5M1, AQP9, ARHGAP42, ATG7, CADM2, CAMK2G, CAPN6, CDH20, CDKN2B, COPS2, DCAF16, DOCK1, GAN, HNRNPR, KCNA2, LYVE1, MAP4, NAP1L1, NPEPPS, NRXN3, PCGF5, PKNOX2, RAB29, RAB5B, RBM7,
RNF11, RYBP, SALL1, SOS2, SRSF7, TMEM108, TRPM7, UBE2D3, VPS4B

Score weaker than -0.2, or not scored (125):
- ABHD15 (abhydrolase domain containing 15)
- ACVR2B (activin A receptor type 2B)
- ADNP (activity dependent neuroprotector homeobox)
- AL354993.1
- APBA1 (amyloid beta precursor protein binding family A member 1)
- BBS7 (Bardet-Biedl syndrome 7)
- BMPR1A (bone morphogenetic protein receptor type 1A)
- BRAP (BRCA1 associated protein)
- C6orf120 (chromosome 6 open reading frame 120)
- C8orf44-SGK3 (C8orf44-SGK3 readthrough)
- CAPN7 (calpain 7)
- CCDC180 (coiled-coil domain containing 180)
- CCDC43 (coiled-coil domain containing 43)
- CCND2 (cyclin D2)
- CDK13 (cyclin dependent kinase 13)
- CHD7 (chromodomain helicase DNA binding protein 7)
- CHM (CHM Rab escort protein)
- CIC (capicua transcriptional repressor)
- CISD2 (CDGSH iron sulfur domain 2)
- CLTC (clathrin heavy chain)
- CMC1 (C-X9-C motif containing 1)
- CNOT4 (CCR4-NOT transcription complex subunit 4)
- COG6 (component of oligomeric golgi complex 6)
- COX20 (cytochrome c oxidase assembly factor COX20)
- CPEB3 (cytoplasmic polyadenylation element binding protein 3)
- CREB3L2 (cAMP responsive element binding protein 3 like 2)
- CSRNP3 (cysteine and serine rich nuclear protein 3)
- CTBS (chitobiase)
- CTDSPL2 (CTD small phosphatase like 2)
- DCLK1 (doublecortin like kinase 1)
- DDX31 (DEAD-box helicase 31)
- DMXL1 (Dmx like 1)
- DNAL1 (dynein axonemal light chain 1)
- DRP2 (dystrophin related protein 2)
- DYRK1A (dual specificity tyrosine phosphorylation regulated kinase 1A)
- ECE1 (endothelin converting enzyme 1)
- ELK3 (ETS transcription factor ELK3)
- EVI5 (ecotropic viral integration site 5)
- FBXL16 (F-box and leucine rich repeat protein 16)
- FNIP1 (folliculin interacting protein 1)
- FOXN3 (forkhead box N3)
- FOXP2 (forkhead box P2)
- FSTL4 (follistatin like 4)
- FXR1 (FMR1 autosomal homolog 1)
- FZD8 (frizzled class receptor 8)
- GDA (guanine deaminase)
- GDI2 (GDP dissociation inhibitor 2)
- GPRIN3 (GPRIN family member 3)
- GRIN2B (glutamate ionotropic receptor NMDA type subunit 2B)
- GUCY1A2 (guanylate cyclase 1 soluble subunit alpha 2)
- HARBI1 (harbinger transposase derived 1)
- HDIP1 (HDAC and MIER1 interacting protein 1)
- HECTD4 (HECT domain E3 ubiquitin protein ligase 4)
- HNRNPA0 (heterogeneous nuclear ribonucleoprotein A0)
- HOXD11 (homeobox D11)
- IMPG1 (interphotoreceptor matrix proteoglycan 1)
- KAT7 (lysine acetyltransferase 7)
- KCMF1 (potassium channel modulatory factor 1)
- KDM7A (lysine demethylase 7A)
- KLHL28 (kelch like family member 28)
- LPP (LIM domain containing preferred translocation partner in lipoma)
- LRRC40 (leucine rich repeat containing 40)
- LUZP2 (leucine zipper protein 2)
- MAF (MAF bZIP transcription factor)
- MARCHF7 (membrane associated ring-CH-type finger 7)
- MTUS1 (microtubule associated scaffold protein 1)
- MYO6 (myosin VI)
- NABP1 (nucleic acid binding protein 1)
- NEBL (nebulette)
- NEK9 (NIMA related kinase 9)
- NEMP1 (nuclear envelope integral membrane protein 1)
- NFIC (nuclear factor I C)
- NFYB (nuclear transcription factor Y subunit beta)
- NRF1 (nuclear respiratory factor 1)
- PAPPA (pappalysin 1)
- PAWR (pro-apoptotic WT1 regulator)
- PCSK5 (proprotein convertase subtilisin/kexin type 5)
- PIP4P2 (phosphatidylinositol-4,5-bisphosphate 4-phosphatase 2)
- PLAGL2 (PLAG1 like zinc finger 2)
- PPP4R3A (protein phosphatase 4 regulatory subunit 3A)
- PRKAA2 (protein kinase AMP-activated catalytic subunit alpha 2)
- PRKCA (protein kinase C alpha)
- PRKD3 (protein kinase D3)
- PRKG2 (protein kinase cGMP-dependent 2)
- PROSER2 (proline and serine rich 2)
- PSMG4 (proteasome assembly chaperone 4)
- RAB2A (RAB2A, member RAS oncogene family)
- RIMKLA (ribosomal modification protein rimK like family member A)
- RMP64 (ribonuclease MRP subunit p64)
- S100PBP (S100P binding protein)
- SEMA4F (ssemaphorin 4F)
- SENP8 (SUMO peptidase family member, NEDD8 specific)
- SGK3 (serum/glucocorticoid regulated kinase family member 3)
- SLC16A1 (solute carrier family 16 member 1)
- SLC38A9 (solute carrier family 38 member 9)
- SNX24 (sorting nexin 24)
- SOCS5 (suppressor of cytokine signaling 5)
- SPRED3 (sprouty related EVH1 domain containing 3)
- SPSB1 (splA/ryanodine receptor domain and SOCS box containing 1)
- SRPK1 (SRSF protein kinase 1)
- SRSF10 (serine and arginine rich splicing factor 10)
- STX7 (syntaxin 7)
- STYX (serine/threonine/tyrosine interacting protein)
- SUSD5 (sushi domain containing 5)
- SVOP (SV2 related protein)
- TAOK1 (TAO kinase 1)
- TBC1D15 (TBC1 domain family member 15)
- TCF12 (transcription factor 12)
- TET3 (tet methylcytosine dioxygenase 3)
- TFCP2L1 (transcription factor CP2 like 1)
- TMEM184B (transmembrane protein 184B)
- TNFAIP3 (TNF alpha induced protein 3)
- TNIK (TRAF2 and NCK interacting kinase)
- TRAF3IP2 (TRAF3 interacting protein 2)
- TSHZ2 (teashirt zinc finger homeobox 2)
- TSPYL5 (TSPY like 5)
- UBE2H (ubiquitin conjugating enzyme E2 H)
- USP31 (ubiquitin specific peptidase 31)
- UST (uronyl 2-sulfotransferase)
- XPR1 (xenotropic and polytropic retrovirus receptor 1)
- ZEB2 (zinc finger E-box binding homeobox 2)
- ZHX2 (zinc fingers and homeoboxes 2)
- ZMAT4 (zinc finger matrin-type 4)
- ZNF451 (zinc finger protein 451)
- ZNF462 (zinc finger protein 462)
